MAEL human tf ARCHS4 coexpression
Homo sapiens, Enrichr library ARCHS4 TFs Coexp

Set type: genes whose expression correlates most with the named gene across public RNA-seq samples
Resource: http://amp.pharm.mssm.edu/archs4

Genes (299):
WEE2, PRM2, VN1R87P, TUBBP5, WDR87, BRDT, SYCP3, TPRXL, CTA-246H3.8, CCDC73, RNF34, C14orf39, TBC1D3G, ZNF723, SAXO1, TRIM77, C10orf62, SPO11, FMR1NB, BOD1L2, RP11-402G3.5, SMC1B, SPATA31D5P, CALR3, DPPA3,
SPESP1, GPHA2, TUBB8P8, GARIN2, CCNB2, SPATA22, ZCWPW1, CCNB3, OOEP, GTF2A1L, SPATA31D4, TDRD9, HSFY1P1, SPATA31C1, HSPA4L, RP11-527L4.9, CLK2P1, SPATA31C2, CTD-2008P7.6, NXF2, HERC5, AURKA, SOX30, TPTE, SPATA31D1,
ODF1, CPAP, SYCP1, FBXO45, ZAR1L, DAZL, RNF17, LRTM3, CTAGE1, MAJIN, BPIFA3, ZNF541, H1-8, ANHX, C11orf40, CATSPERZ, HSFY2, NCAPD2P1, RNF215, CAPZA3, DNMT1, TUBB8P10, BTG4, MATR3, PIWIL2,
PHF7, GOLGA8F, HMGB4, C16orf78, MAGEA8, SLC25A31, GOLGA8T, MYCBPAP, AC013444.1, TEX14, AKNAD1, UBQLN3, FBXO39, TMEM31, ALG1L15P, RP5-860F19.8, TUBB8P7, PPP1R2C, AL590762.7, TUBB8P9, TCP11, SPZ1, HSF5, TBC1D28, AKAP4,
TOPAZ1, TUBB7P, RP11-1379J22.7, KCNV2, AKAP3, SOHLH2, TDRD10, DDX4, OR7E126P, ZP4, GEMIN5, RP11-1137G4.4, LRRC37A11P, FAM162B, AC004987.9, FAM217A, DPRX, LYPD4, TEX12, TRMT5, ZNF215, ANKRD26P1, MOS, AXDND1, RAD51AP2,
NLRP9, IQCF4P, FKBP6, RAD21L1, C2orf78, LRRC37A12P, RNF133, CCDC196, TXNDC2, C18orf63, DRICH1, TPPP2, SPANXN1, C10orf120, PRSS58, TUBA3E, RAE1, OR8G5, STK31, C20orf173, PIWIL1, DMRTB1, SPATA31F1, C5orf47, SPANXN5,
SPANXN2, MARCHF10, FAM186A, ZIM2, ELAVL2, PAGE5, ANKRD7, ACTL8, H1-7, ZAR1, SLC38A8, MKRN6P, SPMIP9, RP13-254B10.1, KIF2B, DDX43, NLRP5, LRRC74A, INCA1, RP11-104H15.12, NLRP13, OR7E46P, TSPY2, TUBB8, TUBB8B,
SPATA31D3, SYCE1, CEP152, RP11-266L9.3, BEND4, TCL1A, KHDC3L, BCL2L10, RP11-341D18.2, YBX2, PHF13, TSACC, GTSF1L, EFCAB11, CCDC54, DCAF4L2, C3orf22, BOD1, ACCSL, TSPYL6, PADI6, AC004381.6, ZC2HC1B, REC114, DLGAP5,
CPEB1, HDGFL1, TECTA, GARIN6, TEX15, LENG1, GTF2IP12, ACTL7A, FAM187B, AURKC, KLF11, TBC1D3F, FAM220A, SPANXD, FAM153A, LRRC37A9P, LUZP4, PNLDC1, MORC1, ZP3, ACTRT2, ZP1, RP11-1217F2.22, MEIKIN, RP11-160C18.2,
CABYR, SPEM1, CABS1, CCDC27, BMP15, LRRC37A6P, CFAP58, TAS1R1, ZNF840P, SEPTIN4, TPD52L3, HSFY1, SUPT20HL2, DNAI7, YY2, TEKT5, TRIM42, CCNB1, CXorf51B, ZNF473, DMRT1, PRM1, DCAF4L1, DDX53, TNP1,
OR11K1P, RGPD3, HORMAD1, RP11-347H15.5, TBC1D3P1, SPATA31F2P, PABPN1L, GARIN1B, NUTM1, HSF2BP, RBM46, RP11-294C11.11, RP1-253B10.1, SOHLH1, EZHIP, PASD1, COX8C, COX7B2, KPNA7, FOXR1, GIP, OR7E104P, TDRD6, NLRP4, DMRTC2,
ULK2, TUBA3D, EBLN1, HENMT1, RP11-526D8.7, RP11-384K6.6, GDF9, ARB2BP, CST13P, PRSS37, DPPA3P2, FNDC8, OOSP2, RP3-454G6.2, DUSP21, ANKRD30BP3, TEX55, RNF148, ZP2, NAA11, KRT18P55, GARIN3, SPPL2C, MEIOC
